Structure: SM3R.pp
Species: Caenorhabditis elegans
Database: Alliance of Genome Resources curated wild-type expression
Description: post-embryonic cell of pedigree SM3R.pp
Identifier: WBbt:0007355
Parent terms: is a post-embryonic cell

Genes expressed here (1):
- dig-1 (Mesocentin): (Nematoda Life Stage, in situ reporter) PMID:16887823
